# Intestinal Volvulus

Organism: Homo sapiens
Source: Enrichr library GeDiPNet 2023
Set type: genes associated with a disease
Resource: http://gedipnet.bicnirrh.res.in/

Genes (15):
- DIS3L2 (DIS3 like 3'-5' exoribonuclease 2)
- TEK (TEK receptor tyrosine kinase)
- ATRX (ATRX chromatin remodeler)
- PACS1 (phosphofurin acidic cluster sorting protein 1)
- SMC1A (structural maintenance of chromosomes 1A)
- PIGQ (phosphatidylinositol glycan anchor biosynthesis class Q)
- SMC3 (structural maintenance of chromosomes 3)
- SETD5 (SET domain containing 5)
- NIPBL (NIPBL cohesin loading factor)
- ASXL1 (ASXL transcriptional regulator 1)
- RAD21 (RAD21 cohesin complex component)
- KMT2A (lysine methyltransferase 2A)
- FOXF1 (forkhead box F1)
- CHRM3 (cholinergic receptor muscarinic 3)
- HDAC8 (histone deacetylase 8)
